ATF6B (activating transcription factor 6 beta)
Homo sapiens, ChEA3 tissue library, circulatory

Content: genes co-expressed with the factor in samples of this tissue

Co-expressed genes (300):
MAPK3, USP21, ENTREP3, PRKCSH, SGSH, SUFU, PSKH1, GLMP, WBP2, RAB1B, SLC25A6, TMEM94, TNFSF12, CHST14, FAM234A, WIZ, ZDHHC8, ATP6AP1, LRFN3, CALM3, MBOAT7, SH2B1, ATAT1, GGA3, TBC1D13,
MINK1, CYB5R3, MEN1, CTDNEP1, SHKBP1, PRR14, RXRB, SELENON, WDTC1, NUCB1, BAX, TMEM150A, ZNF513, RAB11B, G6PC3, HDAC7, NPDC1, DNAJC4, WDR6, SPHK2, TGFB1, WFS1, MED24, NAA60, BCKDK,
HSPB1, TTYH3, CD99, TMEM143, ZBTB45, TMEM256-PLSCR3, ZMIZ2, TMEM259, PCGF2, PTOV1, RNF167, CLPTM1, PRKACA, CCDC61, HNRNPUL2-BSCL2, MED25, GTF2H4, YIPF3, CC2D1A, STARD3, GNA12, SLC25A35, TMEM63B, MYPOP, PIAS3,
PPOX, XRCC1, COASY, NAGLU, TSC22D4, RNPEPL1, CAMTA2, KAT2A, WBP1, STAT6, MVB12A, MAP2K7, SEMA4G, EML3, RP11-274B21.3, GRN, MOSPD3, RTL8A, EHD2, GRAMD1A, MPND, ABHD4, HECTD3, CARM1, LRP10,
AP2A2, PIP5K1C, ATG9A, GORASP1, ANAPC2, SLC16A13, PCNX3, TTC31, SH3GL1, DLGAP4, TCF7L1, DYRK1B, PLD3, FHIP2B, BAHD1, KXD1, SLC35A4, MLLT1, TRIM62, EPN1, CLSTN3, CAPN1, NFE2L1, RUSC1, PPIL2,
PIGS, ULK1, MARVELD1, ZMYM3, NHSL3, MXD4, MAN2B1, GAA, SLC44A2, SF3A2, MARK4, PNKD, ANKRD53, ZNF575, SGSM3, MGAT4B, PPT2, CANT1, ZNF580, RP11-1166P10.1, EMC10, CCDC92, PAK4, FIZ1, MBD6,
SPATC1L, SLC9A1, ATN1, ARHGDIA, SPPL2B, MARCKSL1, IFFO1, TBC1D17, SMPD1, PTMS, ARL2, RAB5C, GSTK1, CSNK1D, FBXO10, RP11-949J7.8, VPS9D1, RHOG, PIGO, OCEL1, DGCR2, ZNF524, KIF3C, CCDC159, MFAP2,
KDELR1, FAM167B, DMTN, SCAMP2, TMEM184B, BTBD2, BCL9, XKR8, PIGZ, TRAPPC1, CHADL, MED15, CACNB3, RNF44, NECTIN2, ZNF76, PGAP6, TNK2, ZNF358, SAMD10, EFNA4, PDK2, DTX3, ZNF428, SDF4,
CUEDC2, IKBKG, MEGF8, KLHDC9, POLL, RP11-274B21.4, TMEM214, ENGASE, SLC16A11, PYCR2, SLC39A13, PRR12, RAB13, CLSTN1, MATCAP1, BAG6, CHTF8, CHMP6, SUOX, LENG8, CDIPT, DXO, MGAT1, S100A16, SPATA20,
ADAMTS7, FOXP4, VAT1, C11orf68, JUP, CDH24, CLCN7, TOLLIP, TOX2, CD81, NME4, MAPK7, LPCAT4, LAMP1, PYGO2, THAP8, GNB3, PCYOX1L, GBA1, LDB1, SIRT3, AKT1S1, NLGN2, SHISA4, SHROOM1,
CPT1C, CNOT3, TMUB2, NDST2, TEPSIN, PLD2, ZBTB12, PI4KB, GPR137, ANO8, CSNK1E, MED16, CSK, CDK5RAP3, YPEL3, AGPAT1, IVD, INPPL1, MTMR9LP, JMJD8, AC004951.5, PDLIM1, AP2A1, ZNF444, C20orf96,
NAT14, SSBP4, PLXND1, RAB11FIP3, RING1, TAF1C, TUBG2, HOXB3, HDAC10, STING1, GSK3A, MOB3A, ARF3, ACP2, TAB1, NECTIN1, NISCH, NHLRC4, NDOR1, MSRB1, RALGDS, ZNF219, PGLS, TPP1, SDR39U1
